positive regulation of cold-induced thermogenesis
Rattus norvegicus, Gene Ontology annotations

Any process that activates or increases the frequency, rate or extent of cold-induced thermogenesis.

Identifier: GO:0120162
Parent terms: is a positive regulation of multicellular organismal process; is a regulation of cold-induced thermogenesis
Regulates: positively regulates cold-induced thermogenesis
Aspect: biological process
Evidence codes: IBA biological aspect of ancestor; IEA electronic annotation; ISO sequence orthology; ISS sequence or structural similarity

Genes annotated directly (89):
- Adcyap1 (adenylate cyclase activating polypeptide 1): involved in, ISO; ISS PMID:12239106
- Fh (fumarate hydratase): involved in, IEA; ISO; ISS PMID:27554470
- Hsf1 (heat shock transcription factor 1): involved in, ISO; ISS PMID:26344102
- Lepr (leptin receptor): involved in, ISO; ISS PMID:11003997
- Tshr (thyroid stimulating hormone receptor): involved in, ISO; ISS PMID:18559984
- Ebf2 (EBF transcription factor 2): involved in, ISO; ISS PMID:26844207
- Mfap2 (microfibril associated protein 2): involved in, ISO; ISS PMID:24458361
- Prkab2 (protein kinase AMP-activated non-catalytic subunit beta 2): involved in, ISO; ISS PMID:27411013
- Prdm16 (PR/SET domain 16): involved in, ISO; ISS PMID:24439384; ISS PMID:24703692
- Dync1h1 (dynein cytoplasmic 1 heavy chain 1): involved in, ISO; ISS PMID:20887786
- Cmklr1 (chemerin chemokine-like receptor 1): involved in, ISO; ISS PMID:26972253
- Oxtr (oxytocin receptor): involved in, ISO; ISS PMID:24002032
- Il4 (interleukin 4): involved in, ISO; ISS PMID:24906148
- Alpl (alkaline phosphatase, biomineralization associated): involved in, ISS; IEA; ISO
- Cnot3 (CCR4-NOT transcription complex, subunit 3): involved in, IEA; ISO; ISS PMID:28032897
- Irf4 (interferon regulatory factor 4): involved in, IEA; ISO; ISS PMID:24995979
- Epas1 (endothelial PAS domain protein 1): involved in, ISO; ISS PMID:26572826
- LOC134486712 (platelet glycoprotein 4-like): involved in, ISO; ISS PMID:25596128
- Prlr (prolactin receptor): involved in, IEA; ISO; ISS PMID:18253483
- Lcn2 (lipocalin 2): involved in, IEA; ISO; ISS PMID:20332347
- Hadh (hydroxyacyl-CoA dehydrogenase): involved in, IEA; ISO; ISS PMID:21990309
- G0s2 (G0/G1switch 2): involved in, ISO; ISS PMID:24556704
- Mfn2 (mitofusin 2): involved in, ISO; ISS PMID:28539390
- Ppargc1a (PPARG coactivator 1 alpha): involved in, ISO; ISS PMID:15454086
- Ffar4 (free fatty acid receptor 4): involved in, IEA; ISO; ISS PMID:27853148
- Per2 (period circadian regulator 2): involved in, ISO; ISS PMID:24049733
- Hcrt (hypocretin neuropeptide precursor): involved in, IEA; ISO; ISS PMID:23700511
- Adipor1 (adiponectin receptor 1): involved in, IEA; ISO; ISS PMID:24531262
- Pemt (phosphatidylethanolamine N-methyltransferase): involved in, ISO; ISS PMID:26113536
- Il4r (interleukin 4 receptor): involved in, ISO; ISS PMID:24906148
- Grb10 (growth factor receptor bound protein 10): involved in, ISO; ISS PMID:24746805
- Gatm (glycine amidinotransferase): involved in, ISO; ISS PMID:28844881
- Igf1r (insulin-like growth factor 1 receptor): involved in, ISO; ISS PMID:26910308
- Oma1 (OMA1 zinc metallopeptidase): involved in, IEA; ISO; ISS PMID:22433842
- Dio2 (iodothyronine deiodinase 2): involved in, ISO; ISS PMID:11696583
- Bscl2 (BSCL2 lipid droplet biogenesis associated, seipin): involved in, ISO; ISS PMID:27748422
- Adipor2 (adiponectin receptor 2): involved in, IEA; ISO; ISS PMID:24531262
- Pth2r (parathyroid hormone 2 receptor): involved in, ISO; ISS PMID:22159128
- Elovl3 (ELOVL fatty acid elongase 3): involved in, IEA; ISO; ISS PMID:16326704
- Apc (APC regulator of WNT signaling pathway): involved in, ISO; ISS PMID:26948948
- Cd36l1 (CD36 molecule like 1): involved in, ISO; ISS PMID:25596128
- Adrb1 (adrenoceptor beta 1): involved in, ISO; ISS PMID:12387862; ISS PMID:22728333
- Ucp3 (uncoupling protein 3): involved in, IBA
- Il18 (interleukin 18): involved in, ISO; ISS PMID:26656097
- Ucp1 (uncoupling protein 1): involved in, IBA; IEA; ISO; ISS PMID:28630339
- Il13 (interleukin 13): involved in, ISO; ISS PMID:24906148
- Fabp5 (fatty acid binding protein 5): involved in, ISO; ISS PMID:24603714
- Adrb2 (adrenoceptor beta 2): involved in, ISO; ISS PMID:12387862
- Gja1 (gap junction protein, alpha 1): involved in, ISO; ISS PMID:27626200
- Stat6 (signal transducer and activator of transcription 6): involved in, ISO; ISS PMID:24906148
- Ksr2 (kinase suppressor of ras 2): involved in, IEA; ISO; ISS PMID:28180061
- Fabp4 (fatty acid binding protein 4): involved in, ISO; ISS PMID:24603714
- Ghrl (ghrelin and obestatin prepropeptide): involved in, ISO; ISS PMID:19666521
- Adrb3 (adrenoceptor beta 3): involved in, ISO; ISS PMID:12387862; ISS PMID:7493988
- Ybx2 (Y box binding protein 2): involved in, ISO; ISS PMID:28970281
- Ache (acetylcholinesterase): involved in, ISO; ISS PMID:17038428
- Dbh (dopamine beta-hydroxylase): involved in, ISO; ISS PMID:9139828
- Ppargc1b (PPARG coactivator 1 beta): involved in, ISO; ISS PMID:17090215
- Sln (sarcolipin): involved in, IEA; ISO; ISS PMID:22961106
- Esrrg (estrogen-related receptor gamma): involved in, ISO; ISS PMID:17229846
- Oxt (oxytocin/neurophysin I prepropeptide): involved in, IEA; ISO; ISS PMID:18071238
- Zbtb7b (zinc finger and BTB domain containing 7B): involved in, IEA; ISO; ISS PMID:28784777
- Cebpb (CCAAT/enhancer binding protein beta): involved in, IEA; ISO; ISS PMID:15762841
- Acsl1 (acyl-CoA synthetase long-chain family member 1): involved in, ISO; ISS PMID:20620995
- Jak2 (Janus kinase 2): involved in, IEA; ISO; ISS PMID:26515423
- Acadl (acyl-CoA dehydrogenase, long chain): involved in, ISO; ISS PMID:9802886
- Cxcr4 (C-X-C motif chemokine receptor 4): involved in, ISO; ISS PMID:25016030
- Ucp2 (uncoupling protein 2): involved in, IBA; IEA; ISO; ISS PMID:28130074
- Hdac3 (histone deacetylase 3): involved in, ISO; ISS PMID:28614293
- Gnas (GNAS complex locus): involved in, ISO; ISS PMID:20374964
- Cpt2 (carnitine palmitoyltransferase 2): involved in, ISO; ISS PMID:25578732
- Thra (thyroid hormone receptor alpha): involved in, ISO; ISS PMID:21652727
- Cav1 (caveolin 1): involved in, ISO; ISS PMID:15734843
- Syk (spleen associated tyrosine kinase): involved in, ISO; ISS PMID:29235464
- Gpr3 (G protein-coupled receptor 3): involved in, ISO; ISS PMID:26455425
- Elovl6 (ELOVL fatty acid elongase 6): involved in, ISO; ISS PMID:26628376
- Trpm8 (transient receptor potential cation channel, subfamily M, member 8): involved in, IBA; IEA; ISO; ISS PMID:22241835
- Gadd45g (growth arrest and DNA-damage-inducible, gamma): involved in, ISO; ISS PMID:25071184
- Ccr2 (C-C motif chemokine receptor 2): involved in, ISO; ISS PMID:24906148
- Kdm3a (lysine demethylase 3A): involved in, ISO; ISS PMID:19194461
- Cd36 (CD36 molecule): involved in, ISO; ISS PMID:25596128
- Decr1 (2,4-dienoyl-CoA reductase 1): involved in, ISO; ISS PMID:19578400
- Ogt (O-linked N-acetylglucosamine (GlcNAc) transferase): involved in, ISO; ISS PMID:28637651
- Lep (leptin): involved in, IEA; ISO; ISS PMID:27986616
- Pdgfc (platelet derived growth factor C): involved in, ISO; ISS PMID:27492130
- Vegfa (vascular endothelial growth factor A): involved in, ISO; ISS PMID:26683794
- Scd (stearoyl-CoA desaturase): involved in, IEA; ISO; ISS PMID:15210843; ISS PMID:19429677
- Trpv2 (transient receptor potential cation channel, subfamily V, member 2): involved in, ISO; ISS PMID:26882545
- Prkab1 (protein kinase AMP-activated non-catalytic subunit beta 1): involved in, IEA; ISO; ISS PMID:27411013

Genes annotated directly: involved in, IEA; ISO (4):
Appl2, Sfxn5, Sirt6, Kdm6b

Genes annotated directly: involved in, ISO (11):
- Smarca4 (SWI/SNF related BAF chromatin remodeling complex subunit ATPase 4)
- Zfp516 (zinc finger protein 516)
- Ehmt1 (euchromatic histone lysine methyltransferase 1)
- Kdm1a (lysine demethylase 1A)
- Plac8 (placenta associated 8)
- Lpin1 (lipin 1)
- Adipoq (adiponectin, C1Q and collagen domain containing)
- Phox2b (paired-like homeobox 2b)
- Alms1 (ALMS1, centrosome and basal body associated protein)
- Fgf21 (fibroblast growth factor 21)
- Letmd1 (LETM1 domain containing 1)
